Gene list: Ridged Fingernail
Species: Homo sapiens
Database: Harmonizome dataset DisGeNET Gene-Phenotype Associations
Description: Longitudinal, linear prominences in the fingernail plate. (Human Phenotype Ontology, HP_0008402)
Link: https://www.disgenet.org/browser/0/1/0/C1849392
Set type: phenotype
Association: gene-phenotype associations curated from genetic association studies
Measurement: genetic association by data aggregation from genome-wide association and other genetic association studies

Genes (9):
DVL3 WNT5A DVL1 IKBKG SLC39A4 FZD2 TINF2 MSX1 EFNB1
